Organism: Homo sapiens
Source: SignatureDB (Staudt laboratory)

Genes (75):
- AP3M2
- APOL1
- APOL3
- B3GNT7
- BATF3
- BEND5
- LACC1
- C1orf54
- ERICH5
- CADM1
- CAMK2D
- CCDC126
- CCND1
- CD59
- CLCN4
- CLNK
- CPNE3
- CSRP1
- CYP2E1
- DGAT2
- ENOX1
- ENPP1
- FARS2
- FKBP1B
- GAS2L3
- GCSAM
- GPER1
- ADGRG6
- GRAMD2A
- GRHL1
- HLA-DOB
- IDO1
- IDO2
- IRAK2
- KIF16B
- KIT
- LIMA1
- MRC2
- MTERF2
- MYLK
- NCALD
- NEDD4L
- NET1
- NMNAT3
- NUBPL
- PAM
- PARP3
- PAWR
- PGAP1
- PIGZ
- PKP2
- PLCD1
- PLEKHA5
- PLEKHM3
- PLXNA1
- PPM1H
- PRELID2
- RAB7B
- SEPHS2
- SLAMF8
- SNX22
- SNX3
- TACSTD2
- TANC2
- TGM2
- THEM4
- TLR3
- TMEM14A
- TOX
- TPD52
- TSPAN2
- VAC14
- WDFY4
- WHAMMP3
- ZNF711

Gene list: DENDRITIC CELL BDCA3POS BLOOD
